Organism: Arabidopsis thaliana
Source: Gene Ontology annotations
Aspect: molecular function
Evidence codes: IEA electronic annotation

Genes annotated directly: enables, IEA (14):
- QPT (quinolinate phoshoribosyltransferase)
- THI1 (thiazole biosynthetic enzyme, chloroplast (ARA6) (THI1) (THI4))
- AT3G18180 (Glycosyltransferase family 61 protein)
- XYLT (beta-1,2-xylosyltransferase)
- TRP1
- AT4G33600 (uncharacterized protein)
- AT-HF (HIS HF)
- AT3G57380 (Glycosyltransferase family 61 protein)
- AT3G10320 (Glycosyltransferase family 61 protein)
- AT2G03370 (O-linked-mannose beta-1,4-N-acetylglucosaminyltransferase-like protein)
- AT2G41640 (Glycosyltransferase family 61 protein)
- AT4G33590 (uncharacterized protein)
- AT2G03360 (Glycosyltransferase family 61 protein)
- AT3G18170 (Glycosyltransferase family 61 protein)

Further genes annotated to more specific terms (52):
APT2, UKL3, IRX14, AT2G25260, XEG113, GUT2, PARP2, RRA3, AT2G40570, UGT78D3, RRA1, RGXT1, XXT4, SRO1, SRO2, RRA2, UKL5, GUT1, XT2, XT1, XGD1, AT3G54470, XXT5, ASE2, IRX9-L,
AT5G25265, PARP1, SRO3, SRO5, RGXT2, AT5G13500, APT3, ATP-PRT1, IRX9, AT5G22470, SRT2, APT4, HGPT, UPP, UF3GT, ASE3, APT1, SRO4, RCD1, RGXT3, MGP4, ASE1, ATP-PRT2, XXT3, UKL4,
IRX14-L, APT5

GO term: pentosyltransferase activity
Catalysis of the transfer of a pentosyl group from one compound (donor) to another (acceptor).
Identifier: GO:0016763
Synonyms: transferase activity, transferring pentosyl groups
Parent terms: is a glycosyltransferase activity
Child terms with annotated genes: imidazoleglycerol-phosphate synthase activity (1); ATP phosphoribosyltransferase activity (2); NAD+ poly-ADP-ribosyltransferase activity (10); amidophosphoribosyltransferase activity (3); anthranilate phosphoribosyltransferase activity (1); nicotinate-nucleotide diphosphorylase (carboxylating) activity (1); orotate phosphoribosyltransferase activity (1); uracil phosphoribosyltransferase activity (4); xylosyltransferase activity (16); tRNA adenosine(64)-2'-O-ribosylphosphate transferase activity (1); 1,4-beta-D-xylan synthase activity (5); arabinosyltransferase activity (8); cyanidin 3-O-glucoside 2-O''-xylosyltransferase activity (1); xylogalacturonan beta-1,3-xylosyltransferase activity (1); purine phosphoribosyltransferase activity (6); cysteine-dependent adenosine diphosphate thiazole synthase activity (1); NAD+-protein mono-ADP-ribosyltransferase activity (3); hydroxyproline O-arabinosyltransferase activity (3)
